Organism: Homo sapiens
Source: ChEA3 tissue library, liver
Content: genes co-expressed with the factor in samples of this tissue

Co-expressed genes (300):
MRPS17P1, MORN3, ZNF793, ZNF556, RP11-307A17.2, ELOCP33, RP11-648O15.1, RP11-570L14.1, RP11-229P13.2, RP11-586D19.1, AC009967.3, SLC35E3, NANOG, AC110926.4, HAP1, LRRD1, RP11-124D2.7, DRAXIN, TSLIG3C, POTEKP, AC074019.2, WDR31, SLC52A1, RPS6KA5, AC073065.3,
P2RX5-TAX1BP3, ZNF99, PSPN, MYT1L, ZNF716, UQCRHL, ATP1A4, ZNF713, ZNF665, ZBTB25, ZBTB8B, ZIM3, ZBTB8A, DISP2, CHST6, RPS20P22, TERB1, IZUMO2, NPFFR1, TSPAN10, ZNF101, HMGB1P39, IGHVII-30-43, NEK5, AL049794.1,
AL354828.2, TCF23, AC010886.2, RPS6P20, RP11-339B9.1, LRRC57, C1orf167, E2F3P2, OR7D2, C4orf36, PCBD2, METTL2B, ZNF552, ASB18, ZNF283, ZNF347, RP11-77H9.1, YWHAQP5, SPDEF, SLC36A2, ZNF843, RP11-270M14.1, RP11-809N15.3, RP5-961K14.2, RP11-390M11.1,
NMNAT1, ACBD7, TRMT10B, RP11-566K19.12, CTD-2521M24.4, ZBTB3, ZNF766, AC004813.1, ZNF440, AC016712.1, RBM22P2, ORC4, SAG, AP006285.1, AP006285.2, BCL2L15, SLC24A4, ZNF726, LRTOMT, CYP4F8, AL353898.1, RNF222, SPC25, PMCHL1, RP5-859M6.1,
EYS, LRRC74B, MTND4P30, RP11-2I17.1, FAM227A, ZNF382, C2orf81, SLC9A4, ZNF8, ARHGAP42P4, AC017081.1, AC017081.3, ZNF506, GABPB2, CACNG8, RP4-701O16.5, PDZD7, TSSC2, MCF2L2, BNIP3P28, ZNF383, RP11-486A14.1, DIRAS2, GSG1, ZNF829,
MED18, TMEM105, TMEM212, ZNF90, CTRC, CFAP97D1, REXO1L1P, ASTN2, XKR9, MANSC1, MGC2752, C9orf85, PLEKHD1, POLR2J3, OPHN1, TBC1D8B, ELAPOR1, KCNA7, ODCP, MTFMT, AL023875.1, BCAS4, ZNF321P, ZC3H12D, RP5-1000K24.2,
NOS2P3, MIEN1, NACA4P, LDHBP1, RP13-198D9.4, TMEM145, KIR3DX1, CDHR4, RNFT2, CTB-167G5.6, TMEM116, CFAP54, ACOT11, PCDHGA6, MTCO1P25, GYG2P1, CYSLTR1, NEDD4, DNAAF1, FAM221A, TLCD3B, CCDC122, USP9YP3, CFAP74, PABIR3,
WFDC8, WBP2NL, TRPM4, ADGRD2, FTO, MGAT4C, GAPDHP61, AC073551.1, POU5F1B, RP11-804M7.1, RP11-791G16.2, INGX, KCNC4, CHST12, NOTO, PDE4C, IGHVII-20-3, ADCY2, SMIM31, RPS6P25, NME7, LRRC36, C17orf75, ATP5F1EP2, DFFB,
BCAS1, RP11-153M7.3, DDX50P1, PLA2G2C, KLHL33, MAPKAPK5, ASB3, UBBP4, TMEM266, DUSP28, IHO1, PCDHGA8, LMX1B, OR4A14P, GTF2IRD2, DNAAF10, LA16C-3G11.7, NOS1, AL354828.1, HINFP, TMPRSS12, WDPCP, GNRHR2, LINC02210, TMEM236,
CTD-2192J16.20, AP4S1, PBOV1, PCDHA9, SLC19A4P, RP11-288E14.2, RP11-208P4.1, SRGAP3, PAAF1, ACTBP2, GAPDHP72, ACTBP11, ACTG1P9, CTC-512J14.7, RP11-346M5.1, FUT2, ZNF891, FSIP2, GPR12, FRMPD3, KRTAP9-6, ACTG1P19, PPP5D1P, OPRD1, LINC03042,
WDR73, AC012454.4, EIF4A1P4, ACTG1P1, AVL9, MAP1LC3C, RSPH3, TLL2, RASEF, ZNF90P3, EIF5AL1, AC007040.11, ZNF774, CTC-539A10.7, TECRP1, DLEU1, GOT2P2, CRLF3, HCAR1, ODF2L, ZDHHC24, UBA52P6, AP1S3, ZNF814, AC011933.2,
CIMIP2A, CICP27, MLPH, DDX25, VASH2, DOCK8-AS1, PARP15, POLN, RP11-402K9.1, RP11-681N23.1, ZNF169, RP11-234B24.6, RP11-10O17.1, SHC1P2, ZNF791, RP11-382D8.5, PRELID1P1, LCTL, RP11-44D5.1, MIPOL1, MOBP, ZKSCAN3, HERC2P8, ANKRD30B, KPNA5

Transcription factor: ZNF554 (zinc finger protein 554)
